# chromatin-protein adaptor activity

Organism: Rattus norvegicus
Source: Gene Ontology annotations
Aspect: molecular function
Evidence codes: IBA biological aspect of ancestor; IEA electronic annotation; ISO sequence orthology; ISS sequence or structural similarity

An adaptor activity that brings together a protein and a region of the chromatin, such as a nucleosome, to establish or maintain the chromatin localization of the protein, or the complex to which it belongs.

Genes annotated directly (14):
- Dnttip1 (deoxynucleotidyltransferase, terminal, interacting protein 1): enables, IBA
- Ercc6 (ERCC excision repair 6, chromatin remodeling factor): enables, IEA; ISO
- Htatsf1 (HIV-1 Tat specific factor 1): enables, IBA; IEA; ISO
- Mbd2 (methyl-CpG binding domain protein 2): enables, IBA; ISO
- Mbd3 (methyl-CpG binding domain protein 3): enables, IBA
- Mbd3l1 (methyl-CpG binding domain protein 3-like 1): enables, IBA
- Mdc1 (mediator of DNA damage checkpoint 1): enables, ISS; ISO
- Nbn (nibrin): enables, ISS; ISO
- Rad17 (RAD17 checkpoint clamp loader component): enables, IBA; IEA; ISO
- Rhno1 (RAD9-HUS1-RAD1 interacting nuclear orphan 1): enables, ISS
- Tnrc18 (trinucleotide repeat containing 18): enables, IEA; ISO
- Topbp1 (DNA topoisomerase II binding protein 1): enables, IEA; ISO
- Trim28 (tripartite motif-containing 28): enables, ISS; IEA; ISO
- Uvssa (UV-stimulated scaffold protein A): enables, ISS; ISO

Genes annotated directly: enables, ISO (31):
Lbr, H2ac20, Klf12, Epc1, Hells, Glyr1, H2ac1, Baz2a, Hist1h2ah, H2ac21, H2ac10, H2ac4, Phf13, Zfp618, Hist1h2an, Hist1h2ac, Ncoa6, H2ac12, H2aj, Rpa1, hist1h2ail2, Hist1h2al1, H2ac23, H2ac18, LOC100910554,
Hist1h2af, H2ac25, Hist2h2aa2, Hist1h2ai, Prdm16, H2ax

Further genes annotated to more specific terms (126):
Pih1d1, Ing1, Msl3, Zcwpw2, Phf8, ENSRNOG00000064787, Sgf29, Cxxc1, Il6, Phip, Taf3, Pygo1, Dppa3l4, Kmt2e, Cbx7, Taf7, Brd4, Cbx3, Stk38, Tp53bp1, Suv39h2, Cbx1, Chd1, Brd9, Spin2a,
Suv39h1, Wdr5, Jarid2, Dppa3, Chd5, Fgf2, Brd3, Brd2, Zcwpw1, Brd1, LOC134484366, Meg3, Mllt3, Suz12, Cbx2, Cbx8, LOC134484320, Khps1a, Dpf2, LOC120099686, Hdgfl2, Thap7, Taf1, Cbx5, Cbx4,
Ncapg2, Msh6, Kdm4a, Brd7, Ing2, Trim24, Pou5f1, Mtf2, L3mbtl2, Uhrf1, Dnajc2, LOC134486264, Atad2b, LOC120100784, Fmr1, Setdb1, Spin2b, Morc3, LOC134486429, Rnf169, Dnmt1, Tnf, Mbtd1, Ncapd3, LOC134486234,
Atrx, Ing5, Spin2bl1, LOC120097510, Yeats4, Spin4, LOC134486240, Phf19, Mphosph8, LOC134484061, LOC134484462, Cdyl, Rag2, Uimc1, Hltf, Spin1, Brpf1, Phf2, Ttll12, Morc4, Tonsl, Ing3, Zmynd8, Cdyl2, Mllt6,
Pwp1, H1f2, Phf1, LOC134486250, LOC134481126, Mecp2, Tdrd3, LOC134486244, Ssty1-ps5, Brdt, Phf14, Dppa3l2, L3mbtl1, LOC120096627, Ccdc38, Lrwd1, Msl3l2, Zmynd11, Ing4, Yeats2, Chd8, LOC134486228, Usp15, Pwwp2a, Chd1l,
LOC120096971

Identifier: GO:0140463
Synonyms: chromatin adaptor; chromatin adaptor activity; chromatin receptor; chromatin-protein adaptor; protein-chromatin adaptor activity
Parent terms: is a protein-macromolecule adaptor activity
Child terms with annotated genes: histone reader activity (128); dsDNA-RNA triple helix-forming chromatin adaptor activity (2)
